# syndromic microphthalmia 11

Organism: Drosophila melanogaster
Source: Alliance of Genome Resources disease annotations
Evidence codes: IEA electronic annotation

A syndromic microphthalmia characterized by microphthalmia, cleft lip and palate, and agenesis of the corpus callosum that has material basis in homozygous or compound heterozygous mutation in VAX1 on chromosome 10q25.3.

Associated genes (1):
- lms (lateral muscles scarcer): implicated via orthology, IEA based on VAX1 (Hsa)

Identifier: DOID:0111804
Synonyms: MCOPS11; VAX1-RELATED CONDITION
Parent terms: is a syndromic microphthalmia
